Organism: Mus musculus
Source: MSigDB 2026.2.Mm, Mammalian Phenotype Ontology

Members (5):
Chst8, Pcyt1b, Mcm9, Kit, Tial1

Gene set: MP_OVARY_HYPERPLASIA
increase in the number of normal cells in normal arrangement in the ovary, typically resulting in increased size
Exact source: MP:0001128
